Curated Gene Ontology annotations of one organism
Evidence codes: IPI physical interaction

identical protein binding (molecular function, GO:0042802)
- nirK (Copper-containing nitrite reductase): enables, IPI with UniProtKB:Q8KKH4 PMID:17360521

Organism: Hyphomicrobium denitrificans
